Organism: Homo sapiens
Source: Harmonizome dataset GO Biological Process Annotations 2025
Set type: biological process
Association: gene-biological process associations from curated gene annotations
Measurement: association by literature curation

Genes (8):
- SLC17A8 (solute carrier family 17 member 8)
- SLC34A3 (solute carrier family 34 member 3)
- SLC34A2 (solute carrier family 34 member 2)
- SLC17A1 (solute carrier family 17 member 1)
- SLC17A4 (solute carrier family 17 member 4)
- SLC17A6 (solute carrier family 17 member 6)
- SLC34A1 (solute carrier family 34 member 1)
- SLC17A7 (solute carrier family 17 member 7)

Gene set: sodium-dependent phosphate transport
The directed movement of phosphate into, out of or within a cell, or between cells, by means of some agent such as a transporter or pore, by a mechanism dependent upon sodium ions. (Gene Ontology, GO_0044341)
Link: http://amigo.geneontology.org/amigo/term/GO:0044341
